Organism: Aspergillus nidulans FGSC A4
Source: Gene Ontology annotations
Aspect: molecular function
Evidence codes: IEA electronic annotation

Genes annotated directly: enables, IEA (5):
ANIA_03915, ANIA_00830, ANIA_10902, ANIA_02822, ANIA_07618

Further genes annotated to more specific terms (46):
- ANIA_06071 (putative DUF221 domain protein)
- ANID_20010 (ATP synthase subunit 6)
- ANIA_11444 (F1F0 ATP synthase subunit i)
- ANIA_11303 (ATP synthase subunit e)
- ANIA_02880 (protein calF)
- ANID_20004 (hypothetical protein)
- ANIA_04510 (protein fbxA)
- ANIA_06909 (protein BEST2)
- ANIA_10626 (F0F1 ATP synthase subunit alpha)
- yvc1 (protein yvc1)
- ANIA_00252 (F1F0 ATP synthase subunit gamma)
- ANIA_09146 (uncharacterized protein)
- ANIA_06053 (serine/threonine protein kinase)
- ANIA_07571
- ANIA_06311
- ANIA_10032 (F1F0 ATP synthase subunit delta)
- ANIA_10250 (uncharacterized protein)
- ANIA_06631 (F1F0 ATP synthase subunit d)
- ANIA_01523 (F1F0 ATP synthase subunit alpha)
- ANIA_10056 (putative DUF221 domain protein)
- ANIA_08069 (putative DUF221 domain protein)
- ANIA_00209 (ammonium permease mepB)
- cch1
- ANIA_02251 (protein BEST1)
- ANIA_06287 (F1F0 ATP synthase subunit 5)
- ANIA_01133 (Bax inhibitor-1 family protein)
- ANIA_07463 (ammonium permease meaA)
- ANIA_05367 (uncharacterized protein)
- ANIA_04508 (protein bxiA)
- ANIA_04927 (ATP synthase subunit H)
- ANIA_11499 (ATP synthase subunit epsilon family protein)
- atp4 (F1F0 ATP synthase subunit 4)
- ANIA_05167 (vWFA and PH domain-containing RING finger protein)
- ANIA_04402 (porin)
- ANIA_10097 (ammonium transporter)
- crnA (nitrate transporter crnA)
- ANIA_02308
- ANIA_00229 (putative DUF221 domain protein)
- ANIA_08842 (protein mid1)
- ANIA_02315 (F1F0 ATP synthase subunit beta)
- atp8
- ANIA_01181 (ammonium permease MEP2)
- ANIA_02823 (uncharacterized protein)
- ANIA_00943 (F1F0 ATP synthase subunit g)
- ANIA_10047 (uncharacterized protein)
- ANIA_11565 (F1F0 ATP synthase subunit f)

GO term: channel activity
Enables the energy-independent facilitated diffusion of a solute through a transmembrane aqueous pore or channel. Stereospecificity is not exhibited but this transport may be specific for a particular molecular species or class of molecules.
Identifier: GO:0015267
Synonyms: channel/pore class transporter activity; nonselective channel activity
Parent terms: is a passive transmembrane transporter activity
Child terms with annotated genes: monoatomic ion channel activity (41); ammonium channel activity (4); water channel activity (5); glycerol channel activity (4); gated channel activity (17)
